negative regulation of receptor signaling pathway via JAK-STAT (GO:0046426)
Homo sapiens, miEAA, GO Annotations indirect mature

microRNAs (425):
hsa-let-7a-5p, hsa-let-7b-5p, hsa-let-7c-5p, hsa-let-7d-5p, hsa-let-7e-5p, hsa-let-7f-5p, hsa-let-7g-5p, hsa-let-7i-5p, hsa-miR-101-3p, hsa-miR-103a-3p, hsa-miR-106a-5p, hsa-miR-106b-5p, hsa-miR-107, hsa-miR-10a-5p, hsa-miR-1202, hsa-miR-1207-5p, hsa-miR-122-5p, hsa-miR-1228-5p, hsa-miR-1229-3p, hsa-miR-1229-5p, hsa-miR-1236-3p, hsa-miR-1237-3p, hsa-miR-1238-3p, hsa-miR-124-3p, hsa-miR-1248,
hsa-miR-1253, hsa-miR-125a-3p, hsa-miR-125a-5p, hsa-miR-125b-5p, hsa-miR-126-5p, hsa-miR-1261, hsa-miR-1264, hsa-miR-1267, hsa-miR-1285-3p, hsa-miR-1286, hsa-miR-1289, hsa-miR-129-5p, hsa-miR-1303, hsa-miR-1304-3p, hsa-miR-1304-5p, hsa-miR-130a-3p, hsa-miR-130b-3p, hsa-miR-1321, hsa-miR-133a-3p, hsa-miR-142-3p, hsa-miR-142-5p, hsa-miR-143-5p, hsa-miR-1471, hsa-miR-155-5p, hsa-miR-15b-5p,
hsa-miR-16-5p, hsa-miR-17-5p, hsa-miR-1827, hsa-miR-185-3p, hsa-miR-1911-3p, hsa-miR-192-3p, hsa-miR-192-5p, hsa-miR-193b-3p, hsa-miR-193b-5p, hsa-miR-194-5p, hsa-miR-196a-3p, hsa-miR-197-3p, hsa-miR-197-5p, hsa-miR-199a-5p, hsa-miR-19a-3p, hsa-miR-19b-3p, hsa-miR-203a-3p, hsa-miR-204-5p, hsa-miR-208a-5p, hsa-miR-208b-5p, hsa-miR-20a-5p, hsa-miR-20b-5p, hsa-miR-21-5p, hsa-miR-210-3p, hsa-miR-211-5p,
hsa-miR-2113, hsa-miR-215-5p, hsa-miR-219b-3p, hsa-miR-221-3p, hsa-miR-2276-3p, hsa-miR-23b-3p, hsa-miR-24-3p, hsa-miR-25-3p, hsa-miR-25-5p, hsa-miR-26b-5p, hsa-miR-296-5p, hsa-miR-29a-3p, hsa-miR-29b-1-5p, hsa-miR-29b-3p, hsa-miR-29c-3p, hsa-miR-301a-3p, hsa-miR-301b-3p, hsa-miR-302a-5p, hsa-miR-302c-3p, hsa-miR-302f, hsa-miR-3065-3p, hsa-miR-30a-5p, hsa-miR-30b-5p, hsa-miR-30c-5p, hsa-miR-30d-5p,
hsa-miR-30e-5p, hsa-miR-31-5p, hsa-miR-3115, hsa-miR-3117-5p, hsa-miR-3125, hsa-miR-3132, hsa-miR-3135b, hsa-miR-3140-3p, hsa-miR-3148, hsa-miR-3152-3p, hsa-miR-3159, hsa-miR-3184-5p, hsa-miR-3187-5p, hsa-miR-3190-3p, hsa-miR-3194-3p, hsa-miR-32-5p, hsa-miR-3201, hsa-miR-326, hsa-miR-328-5p, hsa-miR-329-3p, hsa-miR-330-5p, hsa-miR-331-3p, hsa-miR-335-3p, hsa-miR-335-5p, hsa-miR-338-5p,
hsa-miR-340-5p, hsa-miR-345-3p, hsa-miR-34b-5p, hsa-miR-34c-5p, hsa-miR-3609, hsa-miR-3612, hsa-miR-362-3p, hsa-miR-363-3p, hsa-miR-3652, hsa-miR-3666, hsa-miR-367-3p, hsa-miR-367-5p, hsa-miR-3672, hsa-miR-3689d, hsa-miR-371a-5p, hsa-miR-371b-5p, hsa-miR-372-5p, hsa-miR-373-5p, hsa-miR-376a-3p, hsa-miR-376b-3p, hsa-miR-378g, hsa-miR-379-3p, hsa-miR-380-3p, hsa-miR-380-5p, hsa-miR-383-3p,
hsa-miR-3916, hsa-miR-3917, hsa-miR-3922-5p, hsa-miR-3934-3p, hsa-miR-3934-5p, hsa-miR-3936, hsa-miR-3940-3p, hsa-miR-3972, hsa-miR-3973, hsa-miR-3976, hsa-miR-410-3p, hsa-miR-411-3p, hsa-miR-412-3p, hsa-miR-423-3p, hsa-miR-423-5p, hsa-miR-4266, hsa-miR-4270, hsa-miR-4277, hsa-miR-4281, hsa-miR-4282, hsa-miR-4295, hsa-miR-4297, hsa-miR-431-5p, hsa-miR-4312, hsa-miR-4319,
hsa-miR-4327, hsa-miR-4423-5p, hsa-miR-4426, hsa-miR-4430, hsa-miR-4433b-3p, hsa-miR-4434, hsa-miR-4441, hsa-miR-4449, hsa-miR-4458, hsa-miR-4463, hsa-miR-4468, hsa-miR-4473, hsa-miR-4477a, hsa-miR-4485-5p, hsa-miR-4486, hsa-miR-4488, hsa-miR-4492, hsa-miR-4495, hsa-miR-4497, hsa-miR-4498, hsa-miR-4500, hsa-miR-4505, hsa-miR-4514, hsa-miR-4516, hsa-miR-4517,
hsa-miR-452-3p, hsa-miR-4524b-3p, hsa-miR-4528, hsa-miR-454-3p, hsa-miR-455-3p, hsa-miR-455-5p, hsa-miR-4645-5p, hsa-miR-4647, hsa-miR-4649-5p, hsa-miR-4652-3p, hsa-miR-4662a-5p, hsa-miR-4662b, hsa-miR-4666b, hsa-miR-4668-5p, hsa-miR-4671-5p, hsa-miR-4673, hsa-miR-4678, hsa-miR-4690-5p, hsa-miR-4691-5p, hsa-miR-4692, hsa-miR-4695-5p, hsa-miR-4696, hsa-miR-4705, hsa-miR-4709-3p, hsa-miR-4722-5p,
hsa-miR-4724-5p, hsa-miR-4732-3p, hsa-miR-4736, hsa-miR-4739, hsa-miR-4743-3p, hsa-miR-4746-5p, hsa-miR-4755-3p, hsa-miR-4755-5p, hsa-miR-4756-5p, hsa-miR-4760-3p, hsa-miR-4763-3p, hsa-miR-4765, hsa-miR-4768-3p, hsa-miR-4778-3p, hsa-miR-4779, hsa-miR-4783-3p, hsa-miR-4791, hsa-miR-4793-3p, hsa-miR-4795-3p, hsa-miR-4795-5p, hsa-miR-4796-3p, hsa-miR-4797-5p, hsa-miR-4799-5p, hsa-miR-483-5p, hsa-miR-486-3p,
hsa-miR-496, hsa-miR-4999-3p, hsa-miR-5001-5p, hsa-miR-5004-3p, hsa-miR-5004-5p, hsa-miR-5006-3p, hsa-miR-5006-5p, hsa-miR-500a-3p, hsa-miR-5011-5p, hsa-miR-503-3p, hsa-miR-504-3p, hsa-miR-508-3p, hsa-miR-508-5p, hsa-miR-5087, hsa-miR-510-5p, hsa-miR-512-3p, hsa-miR-512-5p, hsa-miR-5189-5p, hsa-miR-518a-5p, hsa-miR-5193, hsa-miR-5197-3p, hsa-miR-519d-3p, hsa-miR-520d-5p, hsa-miR-520f-3p, hsa-miR-520g-3p,
hsa-miR-520h, hsa-miR-524-5p, hsa-miR-526b-3p, hsa-miR-527, hsa-miR-532-5p, hsa-miR-542-3p, hsa-miR-548a-5p, hsa-miR-548ab, hsa-miR-548ac, hsa-miR-548ad-5p, hsa-miR-548ae-5p, hsa-miR-548ah-5p, hsa-miR-548ak, hsa-miR-548am-5p, hsa-miR-548ap-5p, hsa-miR-548aq-5p, hsa-miR-548ar-5p, hsa-miR-548as-3p, hsa-miR-548as-5p, hsa-miR-548au-3p, hsa-miR-548au-5p, hsa-miR-548av-5p, hsa-miR-548ay-5p, hsa-miR-548az-5p, hsa-miR-548b-5p,
hsa-miR-548bb-3p, hsa-miR-548bb-5p, hsa-miR-548c-3p, hsa-miR-548c-5p, hsa-miR-548d-3p, hsa-miR-548d-5p, hsa-miR-548h-3p, hsa-miR-548h-5p, hsa-miR-548i, hsa-miR-548j-5p, hsa-miR-548k, hsa-miR-548l, hsa-miR-548m, hsa-miR-548o-5p, hsa-miR-548t-5p, hsa-miR-548w, hsa-miR-548y, hsa-miR-548z, hsa-miR-556-5p, hsa-miR-5581-5p, hsa-miR-5584-3p, hsa-miR-5586-3p, hsa-miR-5589-3p, hsa-miR-559, hsa-miR-5590-3p,
hsa-miR-563, hsa-miR-5681a, hsa-miR-5691, hsa-miR-5698, hsa-miR-5703, hsa-miR-576-3p, hsa-miR-5787, hsa-miR-584-3p, hsa-miR-6085, hsa-miR-612, hsa-miR-616-5p, hsa-miR-6165, hsa-miR-623, hsa-miR-627-3p, hsa-miR-633, hsa-miR-6499-3p, hsa-miR-650, hsa-miR-6501-5p, hsa-miR-6510-5p, hsa-miR-6512-3p, hsa-miR-6516-5p, hsa-miR-658, hsa-miR-660-3p, hsa-miR-661, hsa-miR-670-3p,
hsa-miR-670-5p, hsa-miR-6720-5p, hsa-miR-6729-5p, hsa-miR-6732-5p, hsa-miR-6736-3p, hsa-miR-6747-5p, hsa-miR-6749-3p, hsa-miR-6752-5p, hsa-miR-6753-5p, hsa-miR-6754-3p, hsa-miR-6754-5p, hsa-miR-6765-5p, hsa-miR-6770-5p, hsa-miR-6772-5p, hsa-miR-6779-5p, hsa-miR-6787-3p, hsa-miR-6792-3p, hsa-miR-6795-5p, hsa-miR-6802-3p, hsa-miR-6805-3p, hsa-miR-6807-5p, hsa-miR-6808-5p, hsa-miR-6813-5p, hsa-miR-6826-3p, hsa-miR-6830-3p,
hsa-miR-6832-3p, hsa-miR-6833-5p, hsa-miR-6837-3p, hsa-miR-6842-5p, hsa-miR-6849-3p, hsa-miR-6851-5p, hsa-miR-6854-3p, hsa-miR-6859-5p, hsa-miR-6860, hsa-miR-6861-5p, hsa-miR-6864-3p, hsa-miR-6868-3p, hsa-miR-6875-3p, hsa-miR-6880-3p, hsa-miR-6885-3p, hsa-miR-6885-5p, hsa-miR-6887-5p, hsa-miR-6890-3p, hsa-miR-6893-5p, hsa-miR-7-5p, hsa-miR-7109-5p, hsa-miR-7110-5p, hsa-miR-7113-3p, hsa-miR-7150, hsa-miR-7161-3p,
hsa-miR-744-3p, hsa-miR-759, hsa-miR-762, hsa-miR-764, hsa-miR-766-3p, hsa-miR-766-5p, hsa-miR-767-5p, hsa-miR-7703, hsa-miR-7845-5p, hsa-miR-8054, hsa-miR-8055, hsa-miR-8060, hsa-miR-8062, hsa-miR-8485, hsa-miR-873-3p, hsa-miR-873-5p, hsa-miR-877-3p, hsa-miR-877-5p, hsa-miR-92a-3p, hsa-miR-92b-3p, hsa-miR-93-5p, hsa-miR-936, hsa-miR-939-3p, hsa-miR-940, hsa-miR-98-5p
